HIVEP3 (Homo sapiens): relations recorded in curated interaction databases

HIVEP3 interacts with AGR2 (BioGRID) [PMID 30575818]; ATF1 (BioGRID) [PMID 25192599]; FHL1 (BioGRID/HPRD) [PMID 14999091]; FUS (BioGRID) [PMID 25192599]; GRSF1 (BioGRID) [PMID 32645484]; HNRNPL (BioGRID) [PMID 28611215]; JUN (IntAct) [PMID 14707112]; NUDCD2 (BioGRID) [PMID 32665550]; NUP35 (BioGRID) [PMID 24927568]; ONECUT1 (BIND) [PMID 14988562]; RUNX2 (BioGRID) [PMID 16728642]; SFN (IntAct) [PMID 34341191]; TNFRSF1B (HPRD) [PMID 11804591]; TOP3B (BioGRID) [PMID 35748872]; TRAF1 (BioGRID/HPRD) [PMID 11804591]; TRAF2 (BioGRID/HPRD) [PMID 11804591]; TRIM25 (BioGRID) [PMID 29117863]; UBC (BioGRID) [PMID 16196087]; VIRMA (BioGRID) [PMID 29507755]; WWP1 (BioGRID) [PMID 16728642]; YWHAB (IntAct) [PMID 34341191]; YWHAE (IntAct) [PMID 34341191]; YWHAG (IntAct) [PMID 34341191]; YWHAH (IntAct) [PMID 34341191]; YWHAQ (IntAct) [PMID 34341191].
HIVEP3 interacts with YWHAZ (IntAct) [PMID 34341191].
HIVEP3 is in a complex with RUNX2 (CORUM) [PMID 16728642]; WWP1 (CORUM) [PMID 16728642].